GO term: establishment of protein localization to chromatin
Species: Homo sapiens
Database: Gene Ontology annotations
Description: The directed movement of a protein to a part of a chromosome that is organized into chromatin.
Identifier: GO:0071169
Synonyms: establishment of protein localisation to chromatin
Parent terms: is a establishment of protein localization to chromosome
Aspect: biological process
Evidence codes: IBA biological aspect of ancestor; IDA direct assay; IEA electronic annotation; IMP mutant phenotype; TAS traceable author statement

Genes annotated directly (10):
- CTCFL (CCCTC-binding factor like): involved in, IMP (has input BAG6; part of transcription initiation-coupled chromatin remodeling; has input SETD1A; part of transcription initiation-coupled chromatin remodeling) PMID:18765639
- H1-5 (H1.5 linker histone, cluster member): involved in, IMP (has input SIRT1) PMID:22956909
- LRWD1 (leucine rich repeats and WD repeat domain containing 1): involved in, IDA PMID:20932478; IBA
- MACROH2A1 (macroH2A.1 histone): involved in, IMP (has input EZH2) PMID:19734898; IEA
- MACROH2A2 (macroH2A.2 histone): involved in, IMP (has input EZH2) PMID:19734898; IEA
- NIPBL (NIPBL cohesin loading factor): involved in, IBA
- PARP1 (poly(ADP-ribose) polymerase 1): involved in, IDA (has input XRCC1) PMID:36323657
- RUVBL2 (RuvB like AAA ATPase 2): involved in, IMP (has input H2AZ1; has input KAT5) PMID:23637611
- SGF29 (SAGA complex associated factor 29): involved in, TAS PMID:20850016
- WBP2 (WW domain binding protein 2): involved in, IMP (happens during cellular response to estrogen stimulus; has input EP300) PMID:23233354
